Curated Gene Ontology annotations of one organism
Evidence codes: ISS sequence or structural similarity

mitochondrial inner membrane (cellular component, GO:0005743)
- mt:Cyt-b (Cytochrome b): located in, ISS

Organism: Myzostoma seymourcollegiorum
